Organism: Homo sapiens
Source: Harmonizome dataset GO Biological Process Annotations 2015
Set type: biological process

Genes (91):
- ACR (acrosin)
- ADCYAP1 (adenylate cyclase activating polypeptide 1)
- ADCYAP1R1 (ADCYAP receptor type I)
- ADORA2A (adenosine A2a receptor)
- ADORA2B (adenosine A2b receptor)
- ADORA3 (adenosine A3 receptor)
- ADRA2A (adrenoceptor alpha 2A)
- ADRB1 (adrenoceptor beta 1)
- ADRB2 (adrenoceptor beta 2)
- ADRB3 (adrenoceptor beta 3)
- AVPR2 (arginine vasopressin receptor 2)
- CALCA (calcitonin related polypeptide alpha)
- CALCR (calcitonin receptor)
- CAP1 (cyclase associated actin cytoskeleton regulatory protein 1)
- CAP2 (cyclase associated actin cytoskeleton regulatory protein 2)
- CCR2 (C-C motif chemokine receptor 2)
- CHRM1 (cholinergic receptor muscarinic 1)
- CHRM2 (cholinergic receptor muscarinic 2)
- CHRM3 (cholinergic receptor muscarinic 3)
- CHRM4 (cholinergic receptor muscarinic 4)
- CHRM5 (cholinergic receptor muscarinic 5)
- CRHR1 (corticotropin releasing hormone receptor 1)
- DRD1 (dopamine receptor D1)
- DRD2 (dopamine receptor D2)
- DRD3 (dopamine receptor D3)
- DRD4 (dopamine receptor D4)
- DRD5 (dopamine receptor D5)
- EDNRA (endothelin receptor type A)
- EDNRB (endothelin receptor type B)
- FSHR (follicle stimulating hormone receptor)
- FTMT (ferritin mitochondrial)
- FXN (frataxin)
- GABBR1 (gamma-aminobutyric acid type B receptor subunit 1)
- GABBR2 (gamma-aminobutyric acid type B receptor subunit 2)
- GALR1 (galanin receptor 1)
- GALR2 (galanin receptor 2)
- GALR3 (galanin receptor 3)
- GHRHR (growth hormone releasing hormone receptor)
- GIPR (gastric inhibitory polypeptide receptor)
- GLP1R (glucagon like peptide 1 receptor)
- GNAI2 (G protein subunit alpha i2)
- GNAI3 (G protein subunit alpha i3)
- GNAL (G protein subunit alpha L)
- GNG7 (G protein subunit gamma 7)
- GPER1 (G protein-coupled estrogen receptor 1)
- GPR161 (G protein-coupled receptor 161)
- GPR21 (G protein-coupled receptor 21)
- GPR52 (G protein-coupled receptor 52)
- GPR87 (G protein-coupled receptor 87)
- GRM2 (glutamate metabotropic receptor 2)
- GRM3 (glutamate metabotropic receptor 3)
- GUCA1A (guanylate cyclase activator 1A)
- GUCA1B (guanylate cyclase activator 1B)
- GUCA1C (guanylate cyclase activator 1C)
- GUCA2A (guanylate cyclase activator 2A)
- GUCA2B (guanylate cyclase activator 2B)
- HRH1 (histamine receptor H1)
- HRH2 (histamine receptor H2)
- HRH3 (histamine receptor H3)
- HRH4 (histamine receptor H4)
- HTR4 (5-hydroxytryptamine receptor 4)
- LHCGR (luteinizing hormone/choriogonadotropin receptor)
- LTB4R2 (leukotriene B4 receptor 2)
- NF1 (neurofibromin 1)
- NHERF4 (NHERF family PDZ scaffold protein 4)
- NOS1 (nitric oxide synthase 1)
- NOS2 (nitric oxide synthase 2)
- NOS3 (nitric oxide synthase 3)
- NPFFR2 (neuropeptide FF receptor 2)
- NPR3 (natriuretic peptide receptor 3)
- NTRK1 (neurotrophic receptor tyrosine kinase 1)
- NTRK2 (neurotrophic receptor tyrosine kinase 2)
- OPRM1 (opioid receptor mu 1)
- P2RY11 (purinergic receptor P2Y11)
- P2RY13 (purinergic receptor P2Y13)
- PALM (paralemmin)
- PARK7 (Parkinsonism associated deglycase)
- PHPT1 (phosphohistidine phosphatase 1)
- PRKCA (protein kinase C alpha)
- RAF1 (Raf-1 proto-oncogene, serine/threonine kinase)
- RCVRN (recoverin)
- RUNDC3A (RUN domain containing 3A)
- TAAR1 (trace amine associated receptor 1)
- TAAR2 (trace amine associated receptor 2)
- TAAR5 (trace amine associated receptor 5)
- TAAR6 (trace amine associated receptor 6)
- TAAR8 (trace amine associated receptor 8)
- TIMP2 (TIMP metallopeptidase inhibitor 2)
- TSHR (thyroid stimulating hormone receptor)
- VIP (vasoactive intestinal peptide)
- VIPR2 (vasoactive intestinal peptide receptor 2)

Set: regulation of lyase activity
Any process that modulates the frequency, rate or extent of lyase activity, the catalysis of the cleavage of C-C, C-O, C-N and other bonds by other means than by hydrolysis or oxidation, or conversely adding a group to a double bond. They differ from other enzymes in that two substrates are involved in one reaction direction, but only one in the other direction. When acting on the single substrate, a molecule is eliminated and this generates either a new double bond or a new ring. (Gene Ontology, GO_0051339)
Link: http://amigo.geneontology.org/amigo/term/GO:0051339
